microRNA set: AAAUAGG
Species: Mus musculus
Database: miEAA, miRBase Seed family mature

microRNAs (1):
mmu-miR-3473f
